GO term: (R,S)-4-hydroxy-2-oxoglutarate aldolase activity
Species: Homo sapiens
Database: Gene Ontology annotations
Description: Catalysis of the reaction: 4-hydroxy-2-oxoglutarate = pyruvate + glyoxylate. Can act on both the (4R) and the (4S) enantiomers of 4-hydroxy-2-oxoglutarate.
Identifier: GO:0008700
Synonyms: 2-keto-4-hydroxyglutarate aldolase activity
Parent terms: is a oxo-acid-lyase activity
Aspect: molecular function
Evidence codes: IBA biological aspect of ancestor; IDA direct assay; IEA electronic annotation; ISS sequence or structural similarity

Genes annotated directly (1):
- HOGA1 (4-hydroxy-2-oxoglutarate aldolase 1): enables, IDA PMID:21998747; IEA; ISS; IBA
